# eye photoreceptor cell differentiation (GO:0001754)

Organism: Drosophila melanogaster
Source: FlyEnrichr library GO Biological Process GeneRIF Predicted zscore
Set type: genes predicted for the term from their co-expression with genes already linked to it

Genes (87):
wg, eyg, Delta, ft, psq, 18w, nkd, noc, Eogt, Nrx-IV, vari, eya, emc, Psi, fw, fz2, esn, Cirl, ec, Act5C, sano, ogre, hh, ed, N,
B-H2, grh, pyd, Dll, HnRNP-K, drl, rump, stan, ci, exd, Cad99C, rols, sdk, rst, kkv, heph, wnd, mth, Tollo, ptc, kug, B-H1, bowl, trn, Dlish,
hbs, Sema2b, sas, dlp, pk, jing, Toll-7, br, Ser, fj, numb, gukh, Inx2, PlexB, pzg, crb, ihog, Wnt5, ds, Gli, Egfr, en, sinu, shg, fng,
so, fz, Inx3, mav, tkv, Acn, Cep135, CtBP, uif, pon, Lac, Fas3
